# Buerger disease

Organism: Homo sapiens
Source: Enrichr library Rare Diseases GeneRIF ARCHS4 Predictions
Set type: genes associated with a disease
Resource: https://www.ncbi.nlm.nih.gov/gene/about-generif

Genes (200):
ABCD1, ACP2, ACP5, ACSL1, ACSL4, ADORA2A, AMPD3, ARAP1, ARHGAP31, ARHGEF11, ARHGEF2, ATP13A3, B4GALT5, BCL3, C1QA, C1QC, C2, C3AR1, C5AR1, CAPG, CCL2, CCR1, CCR5, CCRL2, CD14,
CD163, CD274, CD4, CD68, CEBPB, CHMP4B, CHST11, CHST15, CLCN7, CLEC5A, CMKLR1, CREG1, CSF1R, CSF3, CTSA, CTSB, CTSD, CTSH, CTSL, CTSZ, CXCL16, CXCL2, CXCL3, CXCL8, CYBB,
CYP27A1, DENND5A, DRAM1, EHBP1L1, EHD1, ELL, EMILIN2, ENG, FAM20C, FCER1G, FCGRT, FERMT3, FLVCR2, FNDC3B, FOLR2, FOSL2, FPR3, FTH1, FTL, FURIN, GAA, GK, GM2A, GNAI2, GNS,
GPR84, GRAMD1A, GRINA, GRN, HCK, HEXB, HMOX1, ICAM1, IER3, IFI30, IFNGR2, IGF2R, IL13RA1, IL1RN, IL6, INSIG1, IRAK2, ISY1-RAB43, ITGAX, LACTB, LAMP1, LGMN, LHFPL2, LILRB2, LILRB4,
LITAF, LRP1, LRP10, MAN2B1, MAPKAPK2, METRNL, MGAT1, MMP14, MMP19, MOB3C, MSC, MYO9B, NCF2, NECTIN2, NFKB2, NFKBIE, NINJ1, NPC2, NPL, NR1H3, NUCB1, OGFR, OSCAR, PDGFB, PFKFB3,
PIK3AP1, PIK3R5, PILRA, PLAUR, PLEKHM2, PLEKHO1, PLEKHO2, PLXND1, PNPLA6, PPARD, PPIF, PPP1R18, PSAP, PTGS2, PTPN1, PXDC1, RAB20, RAB35, RAB5C, RAB7B, RAPGEF1, RASSF4, RELB, RNASE1, RNF19B,
SBNO2, SDF4, SIGLEC1, SIGLEC9, SIRPA, SLAMF8, SLC15A3, SLC16A3, SLC2A6, SLC43A2, SLCO2B1, SNX9, SOCS3, SOD2, SPHK1, SPI1, SPSB1, SQOR, SRC, STAB1, STK40, TCIRG1, TFE3, TGFB1, TGOLN2,
TICAM1, TLN1, TLR2, TLR4, TMBIM1, TMEM127, TMEM63B, TNF, TNFAIP2, TNFRSF1B, TNIP1, TNS3, TOM1, TPP1, TRIM25, TRIP10, TSPAN4, TYMP, UNC93B1, USP12, VASP, VSIG4, WDR1, ZC3H12A, ZNF710
